Disease: abdominal obesity-metabolic syndrome 4
Species: Xenopus laevis
Database: Alliance of Genome Resources disease annotations
Description: An abdominal obesity-metabolic syndrome that is characterized by obesity, hypertension, and early-onset coronary artery disease and that has material basis in heterozygous mutation in the CELA2A gene on chromosome 1p36.
Identifier: DOID:0080945
Synonyms: AOMS4
Parent terms: is a abdominal obesity-metabolic syndrome
Evidence codes: IEA electronic annotation

Associated genes (1):
- cela2a.L (chymotrypsin like elastase 2A L homeolog): implicated via orthology, IEA based on CELA2A (Hsa)
